LU-165
Homo sapiens, Harmonizome dataset COSMIC Cell Line Gene CNV Profiles

A immortal human cell line cell that has the characteristics: Producing high level of anti-diuretic hormone. (Cell Line Ontology, CLO_0050069)

Set type: cell line
Association: gene-cell line associations by copy number variation of gene across cell lines
Measurement: copy number variation by microarray

High copy number (3):
- LOC100288069 (uncharacterized LOC100288069)
- FAM41C (family with sequence similarity 41 member C)
- LINC00115 (long independently transcribed non-coding RNA 115)

Low copy number (9):
- ZBTB33 (zinc finger and BTB domain containing 33)
- NKAPP1 (NFKB activating protein pseudogene 1)
- TMEM255A (transmembrane protein 255A)
- LOC100506321
- MAX (MYC associated transcriptional regulator X)
- EPHA3 (EPH receptor A3)
- DUSP22 (dual specificity phosphatase 22)
- KRT16P1 (keratin 16 pseudogene 1)
- EEF1DP3 (eukaryotic translation elongation factor 1 delta pseudogene 3)
